# spermidine biosynthetic process

Organism: Pseudomonas aeruginosa PAO1
Source: Gene Ontology annotations
Aspect: biological process
Evidence codes: IBA biological aspect of ancestor; IEA electronic annotation; IMP mutant phenotype

The chemical reactions and pathways resulting in the formation of spermidine, N-(3-aminopropyl)-1,4-diaminobutane.

Genes annotated directly (5):
- PA4773 (hypothetical protein): involved in, IEA; IBA
- PA4774 (hypothetical protein): involved in, IMP PMID:22155771; IEA
- speA: involved in, IEA
- speD (S-adenosylmethionine decarboxylase): involved in, IEA; IBA
- speE (polyamine aminopropyltransferase): involved in, IBA; IEA

Identifier: GO:0008295
Synonyms: spermidine anabolism; spermidine biosynthesis; spermidine formation; spermidine synthesis
Parent terms: is a polyamine biosynthetic process; is a spermidine metabolic process
